Hydrolysis of LPE
Rattus norvegicus, Reactome, Enrichment Map gene sets

Identifier: 10185987
Note: members projected from human orthologs

Genes (1):
- Pla2g4c (phospholipase A2 group IVC)
